# abnormal sperm progressive motility

Organism: Mus musculus
Source: Mouse Genome Informatics, Mammalian Phenotype annotations of single-gene genotypes

any anomaly in the ability of sperm to move in a more or less straight line

Genes whose perturbation gives this phenotype (1):
- Mlx (MAX-like protein X): Mlx<tm1.2Rne>/Mlx<tm1.2Rne> PMID:34669700

Further genes annotated to more specific terms (91):
1700010I14Rik, 4930463O16Rik, 4930590J08Rik, Acrbp, Actl7b, Akap4, Ankrd31, Ano5, Armc12, Bbof1, Cabyr, Catsperq, Ccdc136, Ccdc183, Ccdc28a, Ccnyl1, Cct6b, Cdc14a, Cep128, Cep78, Ces5a, Cfap206, Cfap43, Cfap52, Cfap61,
Cmtm4, Cox6b2, Crisp2, Cst8, Ct55, Dcaf8, Dnah1, Dnhd1, Enkur, Fam170a, Fsip1, Golga2, Hadh, Hipk4, inft4, inft8, inft9, Iqub, Irgc, Katnb1, Kcng4, Kcnu1, Kif9, Kmt2e, Kpna2,
Kpna4, Lancl1, Lcn8, Lrrc23, Mfsd6l, Ncoa5, Ndufa13, Or4m1, Orai1, Pfn3, Pfn4, Pgk2, Pla2g3, Prss21, Prss50, Prss55, Qrich2, Rnf133, Ros1, Slc22a14, Slirp, Spata20, Styxl1, Sypl1, Tbc1d21,
Tdrp, Tmem225, Tmem232, Tmprss12, Trim36, Tsks, Tsnaxip1, Ttc21a, Ttc29, Ttc6, Ttll9, Tulp2, Vdac3, Wdr62, Xpo4, Zdhhc19

Identifier: MP:0020450
Parent terms: is a abnormal sperm motility
Child terms with annotated genes: decreased sperm progressive motility (90); increased sperm progressive motility (1)
